heparan sulfate N-sulfotransferase activity
Sus scrofa, Gene Ontology annotations

Catalysis of the reaction: 3'-phosphoadenylyl sulfate + alpha-D-glucosaminyl-[heparan sulfate](n) = adenosine 3',5'-bisphosphate + 2 H+ + N-sulfo-alpha-D-glucosaminyl-[heparan sulfate](n).

Identifier: GO:0015016
Synonyms: [heparan sulfate]-glucosamine N-sulfotransferase activity; [heparan sulphate]-glucosamine N-sulphotransferase activity; desulfoheparin sulfotransferase activity; heparin-glucosamine N-sulfotransferase activity; heparitin N-sulfotransferase activity; heparitin N-sulphotransferase activity
Parent terms: is a heparan sulfate sulfotransferase activity
Aspect: molecular function
Evidence codes: IBA biological aspect of ancestor; IEA electronic annotation

Genes annotated directly (4):
- NDST3 (N-deacetylase and N-sulfotransferase 3): enables, IEA; IBA
- NDST4 (N-deacetylase and N-sulfotransferase 4): enables, IEA; IBA
- NDST1 (N-deacetylase and N-sulfotransferase 1): enables, IEA
- NDST2 (N-deacetylase and N-sulfotransferase 2): enables, IEA; IBA
